# Tead1

Organism: Mus musculus
Source: miEAA, TransmiR Transcription factors precursor

microRNAs (110):
mmu-let-7i, mmu-mir-101a, mmu-mir-101c, mmu-mir-106b, mmu-mir-12181, mmu-mir-12190, mmu-mir-12193, mmu-mir-12197, mmu-mir-12198, mmu-mir-12201, mmu-mir-128-1, mmu-mir-130a, mmu-mir-135b, mmu-mir-139, mmu-mir-145a, mmu-mir-148b, mmu-mir-151, mmu-mir-182, mmu-mir-185, mmu-mir-1894, mmu-mir-1932, mmu-mir-1934, mmu-mir-1938, mmu-mir-1967, mmu-mir-1981,
mmu-mir-1982, mmu-mir-2137, mmu-mir-22, mmu-mir-23a, mmu-mir-24-2, mmu-mir-25, mmu-mir-26a-2, mmu-mir-26b, mmu-mir-27a, mmu-mir-28a, mmu-mir-301a, mmu-mir-3068, mmu-mir-3083, mmu-mir-3088, mmu-mir-30a, mmu-mir-30c-1, mmu-mir-30e, mmu-mir-3101, mmu-mir-3109, mmu-mir-33, mmu-mir-331, mmu-mir-335, mmu-mir-342, mmu-mir-3473f, mmu-mir-3569,
mmu-mir-5098, mmu-mir-5100, mmu-mir-5103, mmu-mir-5135, mmu-mir-546, mmu-mir-5620, mmu-mir-6236, mmu-mir-6367, mmu-mir-6374, mmu-mir-6387, mmu-mir-6409, mmu-mir-671, mmu-mir-686, mmu-mir-6896, mmu-mir-6908, mmu-mir-6917, mmu-mir-6924, mmu-mir-6928, mmu-mir-693, mmu-mir-6932, mmu-mir-6948, mmu-mir-6949, mmu-mir-695, mmu-mir-6951, mmu-mir-6955,
mmu-mir-6963, mmu-mir-6966, mmu-mir-6974, mmu-mir-6976, mmu-mir-6989, mmu-mir-6994, mmu-mir-6997, mmu-mir-6998, mmu-mir-7001, mmu-mir-7003, mmu-mir-7008, mmu-mir-7015, mmu-mir-702, mmu-mir-7030, mmu-mir-7035, mmu-mir-7043, mmu-mir-7050, mmu-mir-7051, mmu-mir-7054, mmu-mir-7061, mmu-mir-7068, mmu-mir-7071, mmu-mir-7074, mmu-mir-7076, mmu-mir-7077,
mmu-mir-7078, mmu-mir-7086, mmu-mir-7656, mmu-mir-7663, mmu-mir-7671, mmu-mir-7679, mmu-mir-7681, mmu-mir-7683, mmu-mir-93, mmu-mir-9718
